# viral pneumonia

Organism: Rattus norvegicus
Source: Rat Genome Database disease ontology annotations
Evidence codes: IEP expression pattern; ISO sequence orthology

A pneumonia described as an inflammatory illness of the lung commonly caused by viruses such as influenza virus, parainfluenza, adenovirus, rhinovirus, herpes simplex virus, respiratory syncytial virus, hantavirus, and cytomegalovirus.

Genes annotated directly (26):
- Ace (angiotensin I converting enzyme): ISO from CTD PMID:15381116
- Ccl11 (C-C motif chemokine ligand 11): ISO PMID:20644177
- Ccl2 (C-C motif chemokine ligand 2): ISO PMID:19617401
- Ccl3 (C-C motif chemokine ligand 3): ISO PMID:32407669
- Ccl4 (C-C motif chemokine ligand 4): ISO PMID:20957032
- Ccr1 (C-C motif chemokine receptor 1): ISO PMID:15254170
- Cd68 (Cd68 molecule): ISO PMID:12581500
- Cxcl1 (C-X-C motif chemokine ligand 1): IEP PMID:19671179
- Cxcl10 (C-X-C motif chemokine ligand 10): ISO PMID:17655904
- Cxcl16 (C-X-C motif chemokine ligand 16): ISO PMID:32407669
- Cxcl2 (C-X-C motif chemokine ligand 2): IEP PMID:19671179
- Cxcl9 (C-X-C motif chemokine ligand 9): ISO PMID:17655904
- Fgf10 (fibroblast growth factor 10): ISO PMID:27322618 | treatment, ISO PMID:27322618
- Fgfr2 (fibroblast growth factor receptor 2): ISO PMID:27322618
- Gstk1 (glutathione S-transferase kappa 1): ISO PMID:22355371
- Hmox1 (heme oxygenase 1): ISO PMID:8843786
- Ifnar1 (interferon alpha and beta receptor subunit 1): ISO PMID:21383977 | disease progression, ISO PMID:21383977
- Il10 (interleukin 10): treatment, ISO PMID:25219125
- Il15 (interleukin 15): ISO PMID:20335267
- Il17ra (interleukin 17 receptor A): ISO PMID:32407669
- Il1b (interleukin 1 beta): ISO PMID:32407669
- Il1rn (interleukin 1 receptor antagonist): ISO PMID:32407669
- Il4r (interleukin 4 receptor): ISO PMID:32407669
- Mif (macrophage migration inhibitory factor): ISO PMID:19941385
- Tlr9 (toll-like receptor 9): ISO PMID:19539691
- Tnf (tumor necrosis factor): treatment, ISO PMID:25219125

Identifier: DOID:10533
Synonyms: viral pneumonias
Parent terms: is a pneumonia; is a viral infectious disease
